Gene list: Insulin resistance syndrome
Species: Homo sapiens
Database: Enrichr library DisGeNET
Set type: genes associated with a disease
Resource: https://www.disgenet.org

Genes (42):
- SERPINE1 (serpin family E member 1)
- LEP (leptin)
- RETN (resistin)
- PPARG (peroxisome proliferator activated receptor gamma)
- CD59 (CD59 molecule (CD59 blood group))
- GCG (glucagon)
- TRIM37 (tripartite motif containing 37)
- LPAL2 (lipoprotein(a) like 2 (pseudogene))
- KRT16 (keratin 16)
- APOA2 (apolipoprotein A2)
- CD36 (CD36 molecule (CD36 blood group))
- CHDH (choline dehydrogenase)
- APOB (apolipoprotein B)
- ADIPOR2 (adiponectin receptor 2)
- ACE (angiotensin I converting enzyme)
- TPD52 (tumor protein D52)
- PLG (plasminogen)
- ACSM3 (acyl-CoA synthetase medium chain family member 3)
- LMNA (lamin A/C)
- FABP2 (fatty acid binding protein 2)
- ADIPOR1 (adiponectin receptor 1)
- PKD1 (polycystin 1, transient receptor potential channel interacting)
- VWF (von Willebrand factor)
- LPL (lipoprotein lipase)
- APOA4 (apolipoprotein A4)
- MTTP (microsomal triglyceride transfer protein)
- NR0B2 (nuclear receptor subfamily 0 group B member 2)
- ADIPOQ (adiponectin, C1Q and collagen domain containing)
- ABCG8 (ATP binding cassette subfamily G member 8)
- ENPP1 (ectonucleotide pyrophosphatase/phosphodiesterase 1)
- APOC4 (apolipoprotein C4)
- PCSK1 (proprotein convertase subtilisin/kexin type 1)
- GYS1 (glycogen synthase 1)
- NOS3 (nitric oxide synthase 3)
- IRS1 (insulin receptor substrate 1)
- ADRB3 (adrenoceptor beta 3)
- LOC102723407 (immunoglobulin heavy variable 4-38-2-like)
- CP (ceruloplasmin)
- SLC27A4 (solute carrier family 27 member 4)
- TNF (tumor necrosis factor)
- ABCG5 (ATP binding cassette subfamily G member 5)
- PPARA (peroxisome proliferator activated receptor alpha)
